# PMC10420029__F8

Organism: Homo sapiens
Source: Harmonizome dataset PFOCR Pathway Figure Associations 2024
Set type: pathway
Association: protein-pathway associations extracted from figures in published literature
Measurement: association by literature curation

Transcription related pathways in the seminal tissues of P (Pathway Figure Optical Character Recognition, )

Genes (49):
TAF11, RAN, TBP, SEC13, NUP85, SLU7, EIF4B, POM121, NUP62, NUP37, NUP43, TAF3, PUF60, NUP153, PHAX, NUP93, TAF13, THOC7, THOC6, AQR, TAF12, EIF5B, RBM22, NUP205, CCDC12,
CCNH, RANBP2, OTP, NUP54, CHERP, NUP188, NUP107, CDK7, TAF9, ELF1, MAGOH, TAF4, TAF2, ELF2, NMD3, EIF1, PAIP1, TAF15, NUP214, TAF7, TAF6, ELF4, TAF10, SNRNP27

Study: PMC10420029
Link: https://pfocr.wikipathways.org/figures/PMC10420029__F8.html
